Organism: Escherichia coli K-12
Source: Gene Ontology annotations
Aspect: biological process
Evidence codes: IBA biological aspect of ancestor; IDA direct assay; IEA electronic annotation; IMP mutant phenotype; NAS non-traceable author statement

Genes annotated directly (15):
- argA (N-acetylglutamate synthase): acts upstream of or within, IMP PMID:1102931; IDA PMID:17651682 | involved in, IEA; IBA
- argR (DNA-binding transcriptional dual regulator ArgR): involved in, IEA
- argF (ornithine carbamoyltransferase ArgF): involved in, IBA; IEA
- argG (argininosuccinate synthetase): involved in, IEA; IBA
- argE (acetylornithine deacetylase): acts upstream of or within, IDA PMID:10684608 | involved in, IEA; IBA
- argH (argininosuccinate lyase): involved in, IEA; IBA
- ygeY (putative peptidase YgeY): involved in, IBA
- carA (carbamoyl-phosphate synthetase small subunit): acts upstream of or within, IMP PMID:5319709 | involved in, IMP PMID:4373646; NAS PMID:6243630; IBA; IEA
- argD (N-acetylornithine aminotransferase/N-succinyldiaminopimelate aminotransferase): involved in, IBA; IEA
- argI (ornithine carbamoyltransferase ArgI): involved in, IBA; IEA
- ygeW (putative carbamoyltransferase YgeW): involved in, IBA
- argC (N-acetylglutamylphosphate reductase): acts upstream of or within, IDA PMID:13863980; IDA PMID:17651682 | involved in, IEA; IBA
- carB (carbamoyl-phosphate synthetase large subunit): involved in, IMP PMID:4373646; NAS PMID:6243630; IEA
- argB (acetylglutamate kinase): acts upstream of or within, IDA PMID:17651682 | involved in, IEA; IBA
- astC (succinylornithine transaminase): involved in, IBA

Complexes and other annotated entities (1):
- Carbamoyl phosphate synthetase complex: involved in, NAS PMID:6243630

GO term: L-arginine biosynthetic process
The chemical reactions and pathways resulting in the formation of arginine, 2-amino-5-(carbamimidamido)pentanoic acid.
Identifier: GO:0006526
Synonyms: arginine anabolism; arginine biosynthesis; arginine formation; arginine synthesis
Parent terms: is a arginine metabolic process; is a glutamate family amino acid biosynthetic process
